farnesal dehydrogenase (NAD+) activity
Rattus norvegicus, Gene Ontology annotations

Catalysis of the reaction: (2E,6E)-farnesal + NAD+ + H2O = (2E,6E)-farnesoate + NADH + 2 H+.

Identifier: GO:0120553
Parent terms: is a aldehyde dehydrogenase (NAD+) activity
Aspect: molecular function
Evidence codes: IEA electronic annotation; ISO sequence orthology; ISS sequence or structural similarity

Genes annotated directly (1):
- Aldh3a2 (aldehyde dehydrogenase 3 family, member A2): enables, IEA; ISS; ISO
